Gene set: ripk1
Species: Homo sapiens
Database: Harmonizome dataset GeneRIF Biological Term Annotations
Description: receptor (TNFRSF)-interacting serine-threonine kinase 1.  (NCBI Entrez Gene Database, 8737)
Set type: biological term
Association: gene-biological term associations from literature-supported statements describing functions of genes
Measurement: association by literature curation

Genes (8):
CASP7, LTA, MAPK8, RIPK1, RIPK2, TMC8, TRADD, TRAF2
